Set: NKX6-3 human tf ARCHS4 coexpression
Species: Homo sapiens
Database: Enrichr library ARCHS4 TFs Coexp
Set type: genes whose expression correlates most with the named gene across public RNA-seq samples
Resource: http://amp.pharm.mssm.edu/archs4

Genes (299):
EEF1B2P2, RP11-564A8.8, ANP32BP3, RP11-759L5.2, GNB1, BSG, RP11-481K9.4, SERBP1P6, GDF15, RPL18P13, AD000091.3, CCDC117, CLDN18, GKN1, AC099535.4, RP3-406A7.1, SYT16, RP11-672L10.5, SPTBN4, RPS20P35, STAG3, RP11-329A14.2, AC017079.3, EIF4A1P6, RP4-580O19.2,
AC114755.4, VPREB3, CNPPD1, AC005534.6, IGHJ3P, FCRL1, KLF13, AC104076.2, RPS8P3, RP11-389O22.4, SCDP1, TUBB4BP7, TMCC2, RPS15AP25, RANP4, SP7, CXCR5, CBLIF, SYVN1, FCMR, FZR1, SBF1, IQSEC3, CPNE5, CCT4P1,
RFX6, GAST, WBP2, CD79B, RPSAP31, AC108039.1, SLC6A7, NATD1, RP11-28P17.3, TSPO2, RNY4P13, CARMIL2, ATP2A3, NRXN2, QSOX2, RP11-347C18.1, FBXO41, VDAC1P2, PGC, IL4R, MTHFD1P1, CTD-2061E19.1, BLK, RP11-164H5.1, RPS15AP9,
PLEKHB2, KIFC2, TPTE, CD19, RPS4XP6, RP3-486I3.4, KCND1, MYBL2, CAPN8, ANXA10, GRM4, TMEM63C, RP11-305L7.5, NUCLEOLINP2, ITPKA, KLC2, CAMKK2, JADE2, ILRUN, SHF, TLE5, RPS17P2, CTC-756D1.1, AF131215.1, PLEKHA2,
CSK, RPL4P3, DNAJB12, RP11-313E4.1, SLC25A5P5, RBBP4P2, TEPSIN, RP5-837J1.1, CADM3, HSPA8P14, SEL1L3, RALGPS2, POU5F1P5, G6PC2, KCTD2, FGF14, IGHM, ATP5MC2P1, FAM47C, RP11-543E8.2, DTX1, NPM1P43, XPO7, STPG2, LRRC31,
RUBCNL, GTF2IP4, RPS23P7, C1QBPP2, ZMIZ2, KLF5, EIF4A1P10, RAP1GAP, GGA2, RPL7AP6, RPS7P11, CTSE, RP11-482L11.1, IRF2BP1, TCF3, LSR, NPM1P49, EIF4BP6, AC090804.1, PTGES3P1, H3C1, GPX2, RP11-166J22.1, RPL7AP38, PPP1R9B,
AL590762.7, RPSAP25, PRR35, TPCN1, AC104057.1, FIBCD1, SLCO1B3, SETP5, SCAMP5, CTC-398G3.2, CBLN1, CBX7, RPL29P24, SNCB, PARP1P1, AP3M2, C6orf58, RAP1GAP2, NPM1P37, PAX5, PGA3, MUC6, RPL36AP6, RPL10L, LNX2,
HMGB3P7, RP11-215P8.1, MED25, AGR2, USF2, ATP4B, PKMP2, IGKV3-7, TBC1D1, YPEL4, HINT1P2, GABRA6, CDC25B, COX5BP1, ATP4A, TFF2, RP11-109P14.8, TUBB4A, RP11-384B12.2, GABRD, S100P, RP11-343B5.1, PPP6R1, HKDC1, RP11-804H8.5,
RP11-92C4.4, SFXN5, GPHA2, PSKH2, HNRNPA3, OR13A1, TSPYL6, HMGA1P8, MAPK8IP3, ALPG, MTHFD2P7, FRG2B, PPP1R1B, ANHX, RP11-204K16.1, AC005229.5, HNRNPA3P2, GBA2, RP11-307I14.2, CD22, CGB5, GIT1, GRIN2C, CPLX2, GPR160,
PGA4, EEF1A1P27, CBLN3, URAHP, CD79A, FAIM2, SNHG32, WDTC1, FCRLA, RPS4XP21, FCRL3, NPM1P8, FAM53B, DAZ4, AC009502.1, SLC8A2, ADAM11, PRKAR1AP1, CYB561A3, REG4, CLSTN1, ALDH5A1, BNC1, KCNJ9, GAPDHP51,
SRMS, SLC6A17, ARRDC2, PGA5, HNRNPA3P15, RPL7P5, PHYHIP, BTF3P7, TCL1B, RP11-512F24.1, PPP2R5B, DNAJB2, PTBP1P, RPSAP28, KCNC3, HLA-DOB, CD37, RUNDC3A, FN3KRP, RPLP1P11, ATF5, MT1P3, RBM38, IGKV1D-12, RASGRF1,
RP11-388B24.4, HNRNPA1P43, RP4-803A2.1, CGB3, ATP5F1BP1, RP11-269G24.7, RP11-807C20.2, HMCES, TFDP1, IGHD, LIPF, BX842568.2, ATXN7L3, EEF1A1P12, RP11-330H6.5, GKN2, ARHGAP11A, EEF1A1P24, EDN3, RP11-317B17.4, MAP7D2, H4C1, CDV3P1, RPL4P4
